Organism: Bos taurus
Source: Gene Ontology annotations
Aspect: biological process
Evidence codes: IBA biological aspect of ancestor; IEA electronic annotation; ISS sequence or structural similarity

Genes annotated directly (7):
- APOA1 (apolipoprotein A1): involved in, IEA
- PSEN1 (presenilin 1): involved in, ISS; IBA
- PSEN2 (presenilin 2): involved in, ISS; IBA; IEA
- APH1A (aph-1 homolog A, gamma-secretase subunit): involved in, IBA; IEA
- PSENEN (presenilin enhancer, gamma-secretase subunit): involved in, ISS
- APH1B (aph-1 homolog B, gamma-secretase subunit): involved in, IEA
- ABCA7 (ATP binding cassette subfamily A member 7): involved in, IEA

GO term: amyloid-beta formation
The generation of amyloid-beta by cleavage of the amyloid precursor protein (APP).
Identifier: GO:0034205
Synonyms: beta-amyloid formation; beta-amyloid polypeptide formation from amyloid precursor protein; beta-amyloid polypeptide formation from APP
Parent terms: is a amyloid precursor protein catabolic process; is a amyloid-beta metabolic process
